Organism: Macaca mulatta
Source: Gene Ontology annotations
Aspect: biological process
Evidence codes: IEA electronic annotation

Genes annotated directly (1):
- CLN3 (CLN3 lysosomal/endosomal transmembrane protein, battenin): involved in, IEA

GO term: regulation of phagosome maturation
Any process that modulates the frequency, rate or extent of phagosome maturation.
Identifier: GO:1905162
Parent terms: is a regulation of organelle organization
Regulates: regulates phagosome maturation
